iModulon: ErbR-2 iModulon
Species: Pseudomonas aeruginosa PAO1
Database: iModulonDB, dataset precise364
Regulator: ErbR
Function: PQQ biosynthesis
Category: Miscellaneous Metabolism
Overlap with the known regulon: precision 62%, recall 91%
Method: independent component analysis of an RNA expression compendium
Expression variance explained: 0.32%

Member genes:
- PA0565: hypothetical protein [Post-translational modification, protein turnover,and chaperones]
- PA1975: hypothetical protein [Function unknown]
- ercS' (PA1976): sensor histidine kinase [Signal transduction mechanisms]
- PA1977: hypothetical protein [Amino acid transport and metabolism]
- erbR (PA1978): glycerol metabolism activator [Transcription]
- eraS (PA1979): sensor kinase EraS [Signal transduction mechanisms]
- eraR (PA1980): response regulator EraR [Signal transduction mechanisms]
- PA1981: hypothetical protein [Function unknown]
- exaA (PA1982): quinoprotein ethanol dehydrogenase [Carbohydrate transport and metabolism]
- exaB (PA1983): cytochrome C550 [Energy production and conversion]
- pqqA (PA1985): coenzyme PQQ synthesis protein A
- pqqB (PA1986): coenzyme PQQ synthesis protein B [Function unknown]
- pqqC (PA1987): pyrroloquinoline-quinone synthase [Coenzyme transport and metabolism]
- pqqD (PA1988): coenzyme PQQ synthesis protein D [Function unknown]
- pqqE (PA1989): coenzyme PQQ synthesis protein E [Coenzyme transport and metabolism]
- pqqH (PA1990): peptidase [Amino acid transport and metabolism]
